Set: Neoplasms
Species: Homo sapiens
Database: Harmonizome dataset dbGAP Gene-Trait Associations
Set type: trait
Association: gene-trait associations curated from genetic association studies
Measurement: genetic association by data aggregation from genome-wide association and other genetic association studies

Genes (9):
CAPN6, PRDM16, MGAT4A, FSTL5, IKZF2, SH3GL2, MEGF11, RBFOX1, NCOR2
